Organism: Homo sapiens
Source: Enrichr library PhenGenI Association 2021
Set type: genes mapped to variants associated with a trait
Resource: https://www.ncbi.nlm.nih.gov/gap/phegeni

Genes (23):
EDA, TNP1, CALM2P1, ADK, NALF2, IGF2BP1, COX6A1P3, HOXB2, C14orf93, HOXB1, DLEU7-AS1, OPN1SW, KCNJ2, DIRC3, MIR6074, RNA5SP215, PRDM1, CACNB2, HMGA2, RAD51B, DLEU7, MSRB3, RPL35P3

Gene set: Odontogenesis
